Organism: Homo sapiens
Source: Harmonizome dataset GeneSigDB Published Gene Signatures
Set type: PubMedID
Association: gene-PubMedID associations by PubMedID of publication reporting gene signature
Measurement: association by data aggregation

Genes (40):
ALDH7A1 ANTXR1 CAV1 CD99 CDH2 CDK6 CTNNA1 ELF1 FCGRT FDFT1 FGFR4 FNDC5 GAP43 GAS1 GATM GSTA4 HLA-DMA HLA-DQA1 IGF2 IGFBP2 KDSR MEST MLLT11 MN1 MYL4
NF2 OLFM1 PBX1 PLAT PSEN2 PTPN13 PTPRF SGCA TLE2 TNFAIP6 TNNT1 TNNT2 TP53I3 YAP1 YBX3

Gene set: 12011421-Figure3
Study: PMID:12011421
Link: http://genesigdb.org/genesigdb/signaturedetail.jsp?signatureId=12011421-Figure3
